Organism: Bos taurus
Source: Gene Ontology annotations
Aspect: biological process
Evidence codes: IEA electronic annotation

Genes annotated directly (1):
- CFLAR (CASP8 and FADD like apoptosis regulator): involved in, IEA

Further genes annotated to more specific terms (4):
- ACTA2 (actin alpha 2, smooth muscle)
- ACTA1 (actin alpha 1, skeletal muscle)
- PROX1 (prospero homeobox 1)
- TCAP (titin-cap)

GO term: skeletal myofibril assembly
The process whose specific outcome is the progression of the skeletal myofibril over time, from its formation to the mature structure. A skeletal myofibril is a myofibril specific to skeletal muscle cells.
Identifier: GO:0014866
Parent terms: is a myofibril assembly
Child terms with annotated genes: skeletal muscle thin filament assembly (4); skeletal muscle myosin thick filament assembly (1)
